increased circulating luteinizing hormone level
Mus musculus, Mouse Genome Informatics, Mammalian Phenotype annotations of single-gene genotypes

higher than the normal levels in the bloodstream of LH, the hormone that regulates steroid production by the interstitial cells of the testis and the ovary

Identifier: MP:0001751
Synonyms: increased circulating luteinising hormone level
Parent terms: is a increased circulating gonadotropin level; is a increased circulating pituitary hormone level; is a increased luteinizing hormone level

Genes whose perturbation gives this phenotype (36):
- Adra1b (adrenergic receptor, alpha 1b): Adra1b<tm1Cta>/Adra1b<tm1Cta> PMID:17951539
- Afp (alpha fetoprotein): Afp<tm2Ibmm>/Afp<tm2Ibmm> PMID:12297623; Afp<tm1Ibmm>/Afp<tm1Ibmm> PMID:12297623
- Agpat1 (1-acylglycerol-3-phosphate O-acyltransferase 1): Agpat1<tm1Garg>/Agpat1<tm1Garg> PMID:28973305
- Ar (androgen receptor): Ar<tm1.1Verh>/Y PMID:15919750; Ar<tm1Reb>/Y PMID:14701682; Ar<tm4(AR)Dmr>/Y PMID:16400023; 1 more
- Bmyc (brain expressed myelocytomatosis oncogene): Bmyc<tm1Mpo>/Bmyc<tm1Mpo> PMID:22869780
- Chst8 (carbohydrate sulfotransferase 8): Chst8<tm1.1Jub>/Chst8<tm1.1Jub> PMID:18431515
- Csnk1g2 (casein kinase 1, gamma 2): Csnk1g2<em1Xidw>/Csnk1g2<em1Xidw> PMID:33206046
- Cyp19a1 (cytochrome P450, family 19, subfamily a, polypeptide 1): Cyp19a1<tm1Esi>/Cyp19a1<tm1Esi> PMID:10393934
- Dhh (desert hedgehog): Dhh<tm1Amc>/Dhh<tm1Amc> PMID:11090455
- Esr1 (estrogen receptor 1 (alpha)): Esr1<tm1Geog>/Esr1<tm1Geog> PMID:18339713; Esr1<tm1.1Mma>/Esr1<tm1.1Mma> PMID:21444817; Esr1<tm2Ksk>/Esr1<tm2Ksk> PMID:14583652; 4 more
- Esr2 (estrogen receptor 2 (beta)): Esr2<tm1Unc>/Esr2<tm1Unc> PMID:14583652
- Fancf (Fanconi anemia, complementation group F): Fancf<tm1Nki>/Fancf<tm1Nki> PMID:21915857
- Foxo3 (forkhead box O3): Foxo3<tm1.1Rdp>/Foxo3<tm1.1Rdp> PMID:12855809
- Fshb (follicle stimulating hormone beta): Fshb<tm1Zuk>/Fshb<tm1Zuk> PMID:9020850
- Fshr (follicle stimulating hormone receptor): Fshr<tm1Mha>/Fshr<tm1Mha> PMID:10803590; Fshr<tm1Saco>/Fshr<tm1Saco> PMID:11459817; Fshr<tm1Saco>/Fshr<+> PMID:12193578
- Gabbr1 (gamma-aminobutyric acid type B receptor subunit 1): Gabbr1<tm1Bet>/Gabbr1<tm1Bet> PMID:16682806
- Gdf9 (growth differentiation factor 9): Gdf9<tm1Zuk>/Gdf9<tm1Zuk> PMID:8849725
- Gnrh1 (gonadotropin releasing hormone 1): Gnrh1<tm1.1Hjn>/Gnrh1<tm1.1Hjn> PMID:21368045
- Hsd17b3 (hydroxysteroid (17-beta) dehydrogenase 3): Hsd17b3<tm1.2Mpo>/Hsd17b3<tm1.2Mpo> PMID:32190925
- Kit (Kit proto-oncogene receptor tyrosine kinase): Kit<tm1.1Bsm>/Kit<tm1.1Bsm> PMID:10716931
- Lhcgr (luteinizing hormone/choriogonadotropin receptor): Lhcgr<tm1Hht>/Lhcgr<tm1Hht> PMID:11145748; Lhcgr<tm1Zmlei>/Lhcgr<tm1Zmlei> PMID:11145749
- Mir505 (microRNA 505): Mir505<em1Xhj>/Mir505<em1Xhj> PMID:30557853
- Mkrn3 (makorin, ring finger protein, 3): Mkrn3<em1Rhu>/Mkrn3<+> PMID:34692086
- Mrc1 (mannose receptor, C type 1): Mrc1<tm1Jub>/Mrc1<+> PMID:11805139
- Nos1 (nitric oxide synthase 1, neuronal): Nos1<tm2Plh>/Nos1<tm2Plh> PMID:12072412
- Npc1 (NPC intracellular cholesterol transporter 1): Npc1<m1N>/Npc1<m1N> PMID:15105438
- Npffr1 (neuropeptide FF receptor 1): Npffr1<tm1Lex>/Npffr1<tm1Lex> PMID:24823392
- Pcyt1b (phosphate cytidylyltransferase 1, choline, beta isoform): Pcyt1b<tm1Mkar>/Pcyt1b<tm1Mkar> PMID:15143167
- Prl3c1 (prolactin family 3, subfamily c, member 1): Prl3c1<tm1(KOMP)Vlcg>/Prl3c1<tm1(KOMP)Vlcg> PMID:28576872
- Ptgs2 (prostaglandin-endoperoxide synthase 2): Ptgs2<tm1Unc>/Ptgs2<tm1Unc> PMID:10342859
- repro19: repro19/repro19
- Tmco1 (transmembrane and coiled-coil domains 1): Tmco1<tm1Tsta>/Tmco1<tm1Tsta> PMID:29467381
- Trim37 (tripartite motif-containing 37): Trim37<Gt(RRO307)Byg>/Trim37<Gt(RRO307)Byg> PMID:27044324
- Usp26 (ubiquitin specific peptidase 26): Usp26<tm1Smoc>/Y PMID:30561524
- Vdr (vitamin D (1,25-dihydroxyvitamin D3) receptor): Vdr<tm1Ska>/Vdr<tm1Ska> PMID:10746634
- Zglp1 (zinc finger, GATA-like protein 1): Zglp1<tm1Eem>/Zglp1<tm1Eem> PMID:16982049
